Creb1 (cAMP responsive element binding protein 1) (part 1 of 5)
Mus musculus, UniBind robust binding sites

Method: ChIP-seq peaks with a well-placed motif match, within 1000 bases of a transcription start site; from most of the collection's experiments

Genes with a site, most supported first (16553):
Chpf Tmem198 Cops8 Cenpw Clk4 Msantd5l 9530068E07Rik Glod4 Mrm3 Nbr1 Brca1 Mbip H4c1 Cdadc1 Rap2a Lrrc14 Recql4 Aco2 Phf5a Senp2 Tra2b Tbl3 Btbd9 Gm50240 Cenpq
Mmut Lonp1 Mrpl49 Fau Med27 Nup214 Emc7 Rpusd2 Mettl25b Isg20l2 Srsf11 Lrrc40 Gm43362 Kif2c Gtpbp10 Bloc1s4 Gm43701 Guf1 ENSMUSG00000107291 Aasdh Ddx51 Noc4l Srrd Hps4 Triap1
Gatc Tra2a Trnt1 Emc3 Fancd2 Sphk2 Rpl18 Timm44 Erlin2 Cope Ddx49 Nup133 Gm45890 Tgfbrap1 AI597479 Tor1aip2 Ginm1 Ppil4 Foxo3 Ascc3 Oaz1 Pwp1 Kics2 Rapgef6 Mrpl55
2610507I01Rik Med9 Med9os Dhx40 Ormdl3 Tmub2 Recql5 Sap30bp Wdr45b Ldah Dus4l Cog5 Polr1f Fbxo33 Snapc1 Ttll5 Erg28 Setd3 Gm48079 Esyt2 Uqcrfs1 Rpp14 Tinf2 Gm49067 Josd1
Xpnpep3 St13 Tubgcp6 Zcrb1 Pphln1 Troap Gm34284 Smpd4 Tmem39a Ccdc191 Qtrt2 Ift57 U2af1 Mrpl2 Klc4 Pja2 Spdyaos Ppm1b 1110020A21Rik Chmp1b Gm50169 Atp9b Rce1 Cox8a Ccdc86
Ranbp6 Smndc1 ENSMUSG00000117768 Anapc2 Ssna1 Man1b1 BC005624 Usp20 Rmdn3 Apmap Map1lc3a Mynn Acad9 D3Ertd751e Sclt1 Fbxw7 Taf13 Larp7 Zgrf1 Gar1 Ints12 Gstcd Trmt10a Mttp Aptx
Elp1 Abitram Caap1 Magoh Psmb2 Mecr Nup42 ENSMUSG00000029089 Rfc1 Scfd2 Mmab Mvk Vps37b ENSMUSG00000106261 Gtf2h3 Eif2b1 Bud23 Dnajc30 Prkrip1 Zdhhc4 ENSMUSG00000089889 Rpl21 Rfc3 Ndufb2 Gm16272
ENSMUSG00000097693 1810044D09Rik Magohb Gm44958 Irgq Gm53033 Haus5 Gm21982 Tmem147 Tmem147os Pop4 Gm28453 Thumpd1 Gm7461 Gm6410 Ccdc124 Ocel1 Slc35e1 ENSMUSG00000097000 Anapc10 Abce1 Gan Tcf25 Cep57 Fam76b
Mrpl4 Skic8 Pdcd7 Gmppb Unc50 Coa5 Nabp1 Ndufa10 Klhl12 Gm37935 Tor1aip1 A130010J15Rik Hint3 Atg5 Sar1a ENSMUSG00000112581 Supv3l1 4930507D05Rik Rrp1 Atp5f1d Slc25a3 Ccdc59 Mettl25 ENSMUSG00000086839 Purb
Cct4 Hspa4 Pfas Ctc1 Zzef1 Cyb5d2 Wsb1 Snora21 Rpl23 Becn1 Gosr2 C130046K22Rik Usp36 Endov A930037H05Rik Rnaseh1 Eipr1 Ralgapa1 ENSMUSG00000046747 ENSMUSG00000092949 Trmt5 Slc38a6 Srsf5 ENSMUSG00000112880 Ccnk
Trmt61a Bloc1s5 Gm47400 Pak1ip1 A730081D07Rik Tbc1d7 Secisbp2 ENSMUSG00000110393 Arb2a Homer1 Bdp1 Rft1 Bap1 Phf7 Dph3 Oxnad1 Dhrs1 Nop9 Pinx1 Tpt1 Gm4285 Gpalpp1 Nufip1 Polr2k Atad2
Adck5 Txn2 Tbc1d22a Lmbr1l Tfcp2 Trap1 Glyr1 Ubn1 Rsl1d1 2610020C07Rik Mzt2 Ap2m1 Ncbp2 Ncbp2as2 Senp5 Tfrc Zbtb11 ENSMUSG00000102101 Tbc1d23 Spsb3 Nubp2 Gtf2f1 ENSMUSG00000109739 Mettl4 2700099C18Rik
Tut1 Osbp Nolc1 Yme1l1 Mastl Fbxw2 Ppig Vps18 Ap5s1 Sec23b Spag4 Ift52 Wfdc3 Dnttip1 Zfp335os Zfp335 Ddx27 Ccna2 Lekr1 Rbm8a 6330549D23Rik Gphr Gja5 Nras Lrif1
Rbm15 Ahcyl1 Aimp1 Tbck Mdn1 Orc1 Prpf38a Rlf Zfp593 Ubr4 Rheb ENSMUSG00000101678 Gtf3c2 Ift172 Lias Rpl9 Cox18 Ankrd17 Gm9958 Tfip11 Mapkapk5 Adam1a Gm42878 Chlsn Zfand2a
Brca2 Pot1a Braf Malsu1 Snrpg Atg7 Rps9 Rbm42 Gtf2h1 Hps5 Rrm1 Coq7 Saraf Ufsp2 Cfap96 Pskh1 Ddx19b 1700030J22Rik Mthfsd Zc3h18 Fdxacb1 Cfap68 Adpgk Snapc5 Elovl5
Wdr48 Gm2449 1110059G10Rik Kif15 Ptp4a1 Coq10b ENSMUSG00000103030 Fastkd2 Mdh1b Hdlbp Septin2 Sept2 Tmem183a Ppox Pfdn2 Nit1 Eprs1 ENSMUSG00000097261 Heca Ccdc28a ENSMUSG00000096977 Tbc1d32 Eif4ebp2 Zwint Csnk1g2
Sgta ENSMUSG00000112110 Nedd1 Cep83 Cep83os Mettl1 Eef1akmt3 Pan2 Myl6 Ddx56 Tbrg4 C1d Bod1 ENSMUSG00000093006 Guk1 Med31 4930563E22Rik Ap2b1 Appbp2 Appbp2os Cwc25 Eif1 Psme3 Fdxr Dld
Rps29 ENSMUSG00000099021 ENSMUSG00000105788 ENSMUSG00000106279 Mark3 Idi1 Gm48574 H4c8 Gm11335 Nup153 Bicd2 Cenpp Nol8 Caml Gm17039 Gm28044 Zfp953 Clptm1l Wdhd1 Socs4 Gm49150 Dcaf11 ENSMUSG00000053588 Diaph3 Wdr70
Dgat1 Pla2g6 Ddx17 Chkb ENSMUSG00000079242 Gm44502 Ccnt1 ENSMUSG00000091050 Rfc4 ENSMUSG00000116733 Umps Gm15829 Wdr5b Pcnp Serac1 Gtf2h5 E4f1 Uqcc4 Cmtr1 Rab5a Ndc80 Mettl4-ps1 Atl2 Thada Taf7
Rps6kb2 Brms1 Cdca5 Zfpl1 Zng1 Rfx3 Cdc37l1 Brd10 Gm50373 Zfyve27 Gpam ENSMUSG00000118099 Rpp38 Mrrf Rbm18 Ppp6c Cstf3 Usp8 Ncaph Fahd2a Entpd6 Trp53inp2 Tti1 Rprd1b Serinc3
0610039K10Rik Mocs3 Dpm1 ENSMUSG00000093752 Hltf Ndufb5 Mrpl47 Exosc9 Dhx36 Pogz Ensa Sike1 Bcas2 Stxbp3 Ankrd13c Depdc1a Rnf20 Plaa Efcab14 Mul1 Rbks Babam2 Maea Fam53a ENSMUSG00000097271
Trmt44 G3bp2 Tmem175 Gak Ficd Ptpn11 Diablo Ogfod2 ENSMUSG00000085433 Psph Cct6a Bet1 Ubn2 Cycs 5430402O13Rik Tax1bp1 Gm43966 Lancl2 Smarcad1 Dnah6 Dguok Ing4 Gm44597 Strap Kptn
Opa3 Emc10 Garin5a Prmt1 Gm15545 Plekha4 Ppp1r15a Nipa2 ENSMUSG00000087178 Rccd1 Tpp1 Tmem219 Zranb1 Letm2 ENSMUSG00000043794 Clcn3 ENSMUSG00000045746 Cbr4 Naf1 Zfp868 Zfp869 Zfp963 Jund ENSMUSG00000080058 Smarca5
Yju2b Dus2 Ddx28 Txnl4b Dhx38 Rpl13 ENSMUSG00000064450 Birc2 Hyou1 ENSMUSG00000111088 Ddx10 Map2k1 Rnf7 ENSMUSG00000025646 Lactb2 Lmbrd1 Cnot9 Usp37 Glb1l Stk16 Dtymk Fam174a Slc35f5 Tpr Odr4
B4galt3 Sde2 Tspyl1 Tspyl4 Amd1 Cd164 Serinc1 Ranbp2 Ccdc138 Ddx21 Gm47257 Slc25a16 Mif Dapk3 ENSMUSG00000053603 Scyl2 1500026H17Rik Btg1 Tbc1d15 Os9 Rpl41 Ogdh Snhg15 Snora9 Ttc1
Maml1 Phykpl Ppp2ca Iba57 Dhrs7b Eif4a1 Ctdnep1 Elp5 ENSMUSG00000105100 Rad51c Tex14 Utp18 Mbtd1 Plekhm1 Ddx42 Ccdc47 Cbx8 Csnk1d Rab10os Dnajc27 Wdcp Atad2b Nol10 ENSMUSG00000114024 Dnajb9
Mir5627 Pnpla8 Gm47096 Scfd1 Nubpl ENSMUSG00000099250 ENSMUSG00000105145 ENSMUSG00000105398 Fos Spata7 Lyset Moap1 Otub2 2810029C07Rik Siva1 Zfp184 Gm11280 H2bc11 H2ac11 ENSMUSG00000105433 Habp4 Cdc14b Zfp874b Zfp72 Ccnh
Hmgcr ENSMUSG00000042590 Zswim6 Plk2 Selenok Ercc6 Parp2 Rpph1 Prmt5 Zc3h13 Gtf2f2 Tdrd3 Zfp622 Taf2 Tyw2 Washc5 Nsmce2 ENSMUSG00000093387 Zc3h3 Gga1 Snu13 Cox14 Ubald1 Ube2v2 Naa50
Atp6v1a Cmss1 Ltn1 Zbtb21 Tfb1m 1700102H20Rik Sft2d1 4930506C21Rik Gm49987 Psmb1 Tbp Riok2 Gm53028 Atp6v0c Rnps1 D330041H03Rik Rab11fip3 Taf11 Gm49801 Wdr4 Gm50103 Polr1has Polr1h Cdc5l B230354K17Rik
Hsp90ab1 ENSMUSG00000073374 Smchd1 Wdr43 ENSMUSG00000117637 Lclat1 Crem Thoc1 Taf4b Ndufa2 Ik Txnl1 BC031181 Gm50313 1810055G02Rik Gm36608 Sf1 ENSMUSG00000079467 Fkbp2 Tmem179b Incenp ENSMUSG00000118100 Mrpl16 Klf9 Pabir1
Btaf1 Kif11 Pi4k2a Cwf19l1 Ndor1 Tmem203 Ntmt1 Ttc16 Ptrh1 Hspa5 Phospho2 Cfap210 Hnrnpa3 Gm24574 Nat10 Ehd4 Trp53bp1 Nphp1 Tmem230 Mkks Slx4ip Gm56450 H13 Tm9sf4 Cse1l
Gm14321 Rtf2 LOC118568483 Snx16 Ythdf3 Map9 Cttnbp2nl Camk2d Map3k7 Tzmp1 Topors Ndufb6 Tesk1 Zbtb5 1700055D18Rik Gnl2 Zcchc17 Snrnp40 Dhdds Usp48 Mfn2 Cdk11b Gm16023 Orc5 6030443J06Rik
Abcf2 Uvssa Acox3 Sart3 Iscu Spring1 Rnft2 Ift81 Sbds Tyw1 Abhd11 Zfp655 Ube2h 1700095J07Rik Lrguk Creb3l2 Hnrnpa2b1 Cbx3 Mxd1 Aplf E230015B07Rik Tfpt Prpf31 Nop53 ENSMUSG00000093249
Napa Nudt19 ENSMUSG00000097509 Pgap2 Nup98 Rnf141 Ate1 Xab2 Pet100 Shcbp1 Cln8 Ikbkb Nek1 Kxd1 Mcm5 Prmt9 Prkaca Ddx19a Wdr59 Maf Gins2 ENSMUSG00000097773 Rnf166 Ctu2 Ankrd11
Cdk10 Ppan Ilf3 Ccdc15 Usp2 Arih1 Ice2 Dcaf1 Ss18l2 Sacm1l Cops5 Cspp1 Clk1 Nbeal1 Creb1 Atg16l1 Capn10 D2hgdh Zcchc2 Gm7160 Srgap2 Fam72a Uchl5 Ro60 Gm29170
Cenpl Dars2 Mthfd1l Ltv1 Tysnd1 Ddx50 Hacl2 Tdg Ric8b Ube2n Rab21 ENSMUSG00000112301 Thap2 Cct2 Cpsf6 Lemd3 Tspan31 A730063M14Rik R3hdm2 Rel Ube2b Gm12204 Zfp672 2310033P09Rik ENSMUSG00000072898
Zswim7 Ttc19 Tvp23b Ndel1 Rpl26 Per1 Polr2a Pelp1 Usp32 Cltc Kat7 Gm11520 Sp2 Mien1 Gm12352 Psmd3 Stat3 Arl4d H3f3b Gaa Eif4a3 Nampt Arf6 ENSMUSG00000052673 Erh
Slc39a9 Zfp410 Gm47484 Rnf113a2 Ift43 Ppp4r3a D130020L05Rik Gskip Atg2b Papola Ppp2r5c Gm19605 Tecpr2 Cinp Gm48405 Gtpbp4 Abt1 H2bc4 H2ac6 Tmem14c Sptlc1 Rnf44 Idnk Gm48295 Slc71a2
Zfp712 ENSMUSG00000114516 Zfp759 Zfp457 Zfp874a Gm38307 Zfp87 Gm26965 Zfp729a ENSMUSG00000114923 Ell2 ENSMUSG00000114125 Ankra2 Utp15 Top2b Rpl15 Nkiras1 Ecd Fam149b Pip4p1 Oxa1l Wdfy2 Mir8098 Ccdc25 Bnip3l
Ppp2r2a Sugt1 Tmtc4 Nup155 Sub1 Ywhaz Ebag9 Eif3h Fam91a1 Pvt1 ENSMUSG00000098998 Efr3a Xrcc6 Desi1 Smdt1 Ncaph2 Lmf2 Twf1 Prkag1 Tarbp2 Zfp263 Crkl Ranbp1 Trmt2a Map3k13
1300002E11Rik Rpl24 Gm28037 Usp16 Dop1b Ppp2r1a Gm49761 Zfp948 Wdr90 Mrpl28 Kifc5b Ilrun Zfp523 Dxo Whr1 Abhd16a Mdc1 Cd2ap Gm20517 Bysl Med20 Gemin6 Lrpprc Sil1 Gm50149
Ap3s1 Atg12 Rbm22 Rnmt Mims1 Mex3c Epg5 Ndufv1 Rbm14 Gm21992 Znrd2 Gm50387 Naa40 Slc3a2 Stx5a Tex54 Chuk Nfkb2 4833438C02Rik Pdcd11 Atp5mk Csf2ra Arl5b Nsun6 Tmem250
Zer1 Kyat1 Lrrc8a ENSMUSG00000100747 Kif5c Kif18a Emc4 Rad51 B2m Idh3b Adissp ENSMUSG00000087405 Pcna ENSMUSG00000087377 Mcm8 Trmt6 Rnf114 Tpd52l2 Prpf6 Ttc14 Plk4 Mlf1 Adar Tpm3 Anp32e
Wars2 Gdap2 Wdr3 Gnai3 Prpf38b Sass6 Trmt13 Mettl14 Dnajb4 Otud6b Casp8ap2 Nfx1 Dctn3 Vcp Coa7 Nrdc Osbpl9 Nsun4 Thrap3 Pef1 Fam76a Maco1 Cdc42 Crocc Icmt
A430005L14Rik Mib2 Ssu72 Ccnl2 Lmbr1 ENSMUSG00000097561 Gm43852 Fam193a Htt Pigg Gm43081 Tpst2 ENSMUSG00000094377 ENSMUSG00000096243 Orai1 ENSMUSG00000106555 Tmed2 Ubc Gm10382 Styxl1 Mdh2 Mepce Zcwpw1 Mafk Aimp2
ENSMUSG00000079109 Ing3 Gcc1 Ppm1k Tgoln1 Isy1 Rab7 Slc25a26 Necap1 Mlf2 Med21 Stk38l Leng8 D030047H15Rik Epn1 Clcn4 Mir5620 Tomm40 Lncob1 Zfp574 Sertad3 Mrps12 Sars2 Psenen U2af1l4
Gm49396 Josd2 Rpl13a Grwd1 ENSMUSG00000110020 Nsmce3 Nars2 C230038L03Rik Rps3 Snord15a Mrpl48 Rab6a Arfip2 ENSMUSG00000089847 Gm45799 Rpl27a Zfp143 ENSMUSG00000073867 Snord14a Rps13 Gm44777 Lyrm1 Dcun1d3 Lcmt1 Katnip
Gtf3c1 Ppp4c Cd2bp2 Rnf40 Cfap119 Tssc4 Nap1l4 Polb Vps37a Cnot7 Uba52 Usp38 Fbxw9 A230103J11Rik Nudt21 Ogfod1 Ist1 Atxn1l Cmtr2 Gabarapl2 Cmc2 Cenpn 2810013P06Rik Irf2bp2 Kbtbd3
Aasdhppt Dync2h1 Dcun1d5 Mre11a Ankrd49 Zfp266 Prkcsh Odad3 Stt3a Gm26787 Slc37a4 Gm26306 Ube4a Sidt2 Gm5617 Rbm7 Edc3 Gk5 Slc25a36 Shisa5 Fyco1 Ftsj1 Atp6ap2 Nkrf Morf4l2
Piga Gm38342 Ercc5 Osgepl1 Hspd1 Hspe1 Sumo1 Nop58 Rpl37a Nucleolin ENSMUSG00000073627 Vps4b Nifk Ubxn4 Eif2d Tiprl Hsd17b7 3110045C21Rik Uap1 Gm37748 Mpz Sdhc Exo1 Fbxo28 Mia3
Ints7 Dtl Pex7 Bclaf1 ENSMUSG00000069713 Cdc34 Bsg Gm25794 Kiss1r R3hdm4 Tcf3 Eef2 Hmg20b Tcp11l2 Actr6 Mars1 Rnf41 Suox Rab5b Morc2a Tug1 Nudcd3 A730071L15Rik Sec61g Aftph
Trappc2b Sh3bp5l Trim17 H2ac25 H2bc26 ENSMUSG00000106175 Cntrob Trappc1 Senp3 Tnfsf13os Mir212 Mir132 Crk Nsrp1 Mir423 Cct6b Zfp830 Aatf Mrm1 Ppm1d Vmp1 Ptrh2 Slc35b1 Gm29477 Snf8
Nfe2l1 Cdc6 Rundc1 Gm27029 Ptges3l Slc25a39 Plcd3 Acbd4 Polg2 Jmjd6 Mettl23 Mrpl12 Klf11 Ifrd1 Gm7008 Mir1938 Eapp ENSMUSG00000096349 Ppp2r3c Prorp Klhl28 Togaram1 Ppm1a Mthfd1 Gm47525
Fcf1 Arel1 Golga5 Glrx5 ENSMUSG00000113722 Yy1 Gm34220 Wars1 Wdr25 Zfp839 Klc1 Clba1 Ncapg2 D430020J02Rik H2bc6 ENSMUSG00000080741 BC005537 ENSMUSG00000097375 Ubqln1 Zfp367 Gm47513 Zfp748 9430065F17Rik Zfp729b Hmgcs1
Dnajc9 Arf4 ENSMUSG00000090861 Ghitm Ap5m1 Exoc5 Tox4 Rab2b Dad1 Abhd4 Ints6 Nudt18 Drosha 6030458C11Rik Emc2 Gm10373 Derl1 Zfp707 ENSMUSG00000116120 Maff Rpl3 ENSMUSG00000105167 Atf4 Srebf2 Tmbim6
Nr4a1 Cdip1 Gspt1 Mir1945 Ntan1 ENSMUSG00000099314 Prkdc Mcm4 Ess2 AA914427 Fam162a Mix23 Wdr27 1600012H06Rik Zfp51 Gm49691 Srrm2 Capn15 1700022N22Rik ENSMUSG00000117171 Srsf3 Gm16196 Sik1 Hsf2bp Rrp1b
Psmb8 Fkbpl Gm20461 Abcf1 Trim26 Ppp1r11 Mydgf Safb2 Safb Cebpz Ndufaf7 Prepl Camkmt Pigf Cript Rbbp8 Gm50069 Iws1 Tmco6 Dctn4 Tcof1 Fbxo38 Spink10 Pmaip1 Cxxc1
Ctdp1 Actn3 Zdhhc24 Yif1a Kat5 Map3k11 Pcnx3 Gm50315 Prdx5 Trmt112 Cep78 C130060C02Rik Zfand5 Pum3 Tctn3 Entpd1 R3hcc1l Sfxn3 Dusp5 Gm50394 Dnajc1 Pnpla7 Mrpl41 Odf2 Dpm2
Clp1 Lin7c Haus2 Lrrc57 Serf2 Ciao1 Tmem127 Tasp1 Mapre1 Ralgapb Ttpal Znfx1 Zfas1 Gm25878 ENSMUSG00000098430 Spata2 ENSMUSG00000082766 Rpl22l1 ENSMUSG00000103827 Sec62 ENSMUSG00000097786 Ccnl1 Gm37305 Rps3a1 Gm37933
Etv3 Clk2 Rab13 Rps27 Jtb Chtop Vps72 Bola1 Atp1a1 Lrig2 ENSMUSG00000105659 Psma5 ENSMUSG00000085102 Extl2 Slc30a7 Alg14 Ap1ar Gm43653 Rpl34 Gm42997 Cenpe Pkn2 Gm43646 9530052C20Rik Lmo4
Pdp1 1700123M08Rik Ubap2 Slc31a1 Fkbp15 Prpf4 Cdc26 Hdhd3 Cdkn2b Rnf11 Faf1 Mtf1 Cdca8 Airim Vamp3 Klhl7 Xrcc2 Ube3c Preb Zfp513 Nop14 Grk4 Stx18 Tmem165 Hnrnpdl
Coq2 Coq5 Tmem116 Chchd2 Rabgef1 Pom121 Vgf Gnb2 Epo Zkscan14 Ubl3 ENSMUSG00000106899 Hmgb1 Snd1 Calu Tcaf1 Rny1 Stambp Nagk C87436 Chchd6 Zfp384 Gapdh BC049715 Ppp1r12c
Ube2s Zscan22 Dact3 9330104G04Rik Snrpa Actmap Yif1b Nr1h2 Akt1s1 Tbc1d17 Mir707 Ldha Ankrd42 Gm37008 Uvrag Gm45185 Clpb Psma1 1110004F10Rik ENSMUSG00000087621 Pik3c2a ENSMUSG00000108461 Ubfd1 Ears2 Atxn2l
Sgf29 2510046G10Rik Setd1a Inpp5a Zfp511 Tubgcp2 Pex11g Agpat5 Sap30 Msmo1 Zfp930 Colgalt1 Zfp617 Calr3 1700030K09Rik Noazfp D8Ertd738e Mri1 Rad23a Ciapin1 Coq9 Cnot1 4930513N10Rik Pard6a Acd
Slc7a6os Prmt7 Ap1g1 Adat1 6430548M08Rik Map1lc3b Zfp426 Zfp846 Fbxl12os Gm48069 S1pr2 Swsap1 Srpra Foxred1 Chek1 Hinfp Hmbs Npat Atm Idh3a Hmg20a Clk3 Ppib Ciao2a Gtf2a2
Polr2m Rsl24d1 Mapk6 4933433G15Rik Cdc50a 4930429F24Rik Topbp1 Cdv3 Impdh2 Arih2 Mlh1 Epm2aip1 Dlec1 Oxsr1 Exosc7 Zdhhc3 Gpkow Otud5 Pqbp1 Timm17b Mmgt1 Idh3g Ssr4 Emd Yipf6
Taf1 Cenpi Slc25a53 Phf8 Fam135a Gm37580 Ccdc150 Trak2 Stradb Apol7d Fn1 Zfand2b Dnajb2 Dnpep Epha4 Gm28386 Rhbdd1 Stk25 Gm28536 Phlpp1 Gm20753 Snrpe Zbed6 Zc3h11a Btg2
Prrc2c Dcaf6 Mpc2 Fh1 D730003I15Rik Ppp2r5a Tnfaip3 Ostm1 Nus1 Mcm9 Micu1 Dnajb12 Kifbp ENSMUSG00000105203 Slx9 Gpx4 Dohh Gm4924 Cep290 Tmtc3 Osbpl8 Atp5f1b ENSMUSG00000111947 Cs Coq10a
Xbp1 Pus10 Pex13 Pank3 Skp1 Uqcrq Tom1l2 Drc3 1700016P03Rik Mir22hg Supt6 Sdf2 AA465934 Rnft1 Spag9 Socs7 Fbxl20 Ubtf Nat9 Slc38a12 Wbp2 Ube2o Prcd ENSMUSG00000085636 Slc38a10
Ywhaq Gm4419 Atxn7l1 F730043M19Rik Dock4 Zfp277 L2hgdh Dmac2l Wdr89 Psen1 Ankrd9 Pitrm1 Lyst B3galnt2 Cdk13 H2ac13 H2bc13 ENSMUSG00000105014 H2ac15 H2bc15 ENSMUSG00000105580 Tubb2a Tmem170b Gm37238 Thoc3
Isca1 ENSMUSG00000089875 Zfp458 Zfp595 Zfp58 Zfp493 Zfp273 Mrpl36 Cetn3 ENSMUSG00000097793 Zcchc9 Jmy Gfm2 Nsa2 Btf3 Gm9828 Rad17 ENSMUSG00000052293 ENSMUSG00000078941 Adamts6 Mtrex Dhx29 Il3ra Sec24c Actr8
Pbrm1 Gnl3 Fbxo34 Osgep Apex1 Pabpn1 Tm9sf1 Gm49747 Dleu2 ENSMUSG00000102151 Kctd9 Egr3 Oxct1 ENSMUSG00000087221 Pabpc1 Gm49077 Azin1 Eny2 Nudcd1 Ext1 Zhx2 Zfat Puf60 Pick1 Gm49486
Mrtfa 4930483J18Rik 4930578M01Rik Larp4 ENSMUSG00000100084 Dazap2 ENSMUSG00000097093 Aaas Gm36246 Hapstr1 Txndc11 Parn Klhl24 Dnajb11 Tbccd1 Bcl6 Gm37419 Sec22a Synj1 Zfp983 ENSMUSG00000117070 Hcfc1r1 Thoc6 Pdpk1 Zfp598
Ciao3 Fam234a Dusp1 ENSMUSG00000117050 Zfp799 Rab11b ENSMUSG00000090952 Ring1 Mir219a-1 Gm26940 Mir219c Tap1 Psmb9 Neu1 H2-Q4 ENSMUSG00000079505 Trim39 Mea1 Klhdc3 Tbcc Tomm6 Tomm6os Sgo1 Gpr108 Dync2li1
Gm49969 Cabyr Wdr33 Map3k2 Srp19 Egr1 Paip2 Gm50163 Cystm1 Sra1 Dele1 1700086O06Rik Slc26a2 Wdr7 Ctif Naa12 Txnl4a Scyl1 Arl2 B3gat3 Gm50324 Carnmt1 Cep55 ENSMUSG00000069554 Mms19
Ubtd1 Xpnpep1 Suv39h2 Mcm10 Ak8 Spaca9 Setx Miga2 Psmd5 Nr6a1 Fkbp7 Arfgap2 Ccdc32 Knl1 Mga Spg11 Cops2 Galk2 Gpcpd1 Snx5 Mgme1 Crnkl1 Cfap61 Xrn2 E2f1
Mmp24os1 Cpne1 Rbm12 Gm28036 Rab5if 5430405H02Rik Top1 Oser1 ENSMUSG00000099632 Ogfr Ythdf1 Mrps28 Nhlrc3 Proser1 Tmem144 Cct3 Tsacc Pmvk Ube2q1 4632404H12Rik Snx27 Lysmd1 Scnm1 Gabpb2 Gm16740
Ciart H4c14 Trim45 Csde1 Snora24 ENSMUSG00000104960 Alpk1 Ostc Cisd2 Gtf2b Sdcbp Ubap1 Nr4a3 Zfp189 Mrpl50 Pole3 4933430I17Rik Dmac1 Jak1 Czib Stil Nasp Atp6v0b Nfyc Akirin1
Smim12 Snora16a Snhg12 ENSMUSG00000105911 Srrm1 Eloa ENSMUSG00000101493 Prdm2 Mthfr Clcn6 Camta1 Zbtb48 Pex10 Dmtf1 Galnt11 ENSMUSG00000054116 Insig1 Gm26608 Dnajb6 ENSMUSG00000053121 Pisd Nelfa Rnf4 Zbtb49 Lyar
Wdr1 Tmem33 Gm40314 Slc30a9 Ociad1 Uba6 Ythdc1 Gm19619 2010109A12Rik Ccni Thoc2l Rpl5 Gtpbp6 Rplp0 Arpc3 P2rx4 Mrps17 Rcc1l B230377A18Rik Gtf2ird2 ENSMUSG00000072573 Gm43372 Plod3 Znhit1 Trip6
Get4 Wipi2 Fam220a Smim10l3 Ccdc174 Gm44712 Rad18 Hnrnpf Bcl2l13 Cops7a Itfg2 Gabarapl1 ENSMUSG00000097675 Etnk1 Gm45069 Chmp2a Fosb Rabac1 Gsk3a Akt2 Map3k10 Fbl ENSMUSG00000109015 Rps16 ENSMUSG00000077711
Samd4b Hnrnpl Map4k1 Eif3k Zfp940 Gm26554 Zfp420 Gm26920 Zfp566 Alkbh6 Gramd1a ENSMUSG00000104113 Garre1 Ptov1 Scaf1 Slc6a21 Trpm4 Tsg101 Herc2 Gm34121 Gm44686 Efl1 Saxo2 Alg8 Emsy
Dgat2 Anapc15 Taf10 Mrpl17 Tmem41b Far1 Eif3c Gm25579 Aldoa Mylpf Tbc1d10b Kat8 Ppp2r2d Mapk1ip1 Lrrc27 Stk32c Gm45328 Rplp2 Kcnq1ot1 Arhgef7 Smim19 Slc20a2 Hgsnat Mak16 Fbxo8
Cep44 Gatad2a Use1 Ier2 Junb Crnde Nfatc3 Zfp1 Cfdp1 Mon1b Taf5l Tomm20 Matcap2 Tmem218 Mpzl3 Gm48840 Usp28 Scamp2 Stoml1 Rpl4 Zwilch Rab11a Atosa Morf4l1 Poc1a
Nprl2 Cyb561d2 Tusc2 Usp19 Clasp2 Rpsa Nktr Flicr Ppp1r3f 1810030O07Rik 5730405O15Rik Usp9x Uxt A230072C01Rik Steep1 Zdhhc9 Utp14a Fam50a ENSMUSG00000015290 Slc10a3 Klhl15 Pja1 Pdzd11 Kif4 Pgk1
Gprasp1 Armcx5 Tceal8 Tceal9 Tsc22d3 Alg13 Siah1b Gemin8 Ube2w Tmem131 Inpp4a ENSMUSG00000102231 Eif5b Txndc9 Cnot11 1700066M21Rik 4930558J18Rik Aamp Pnkd Ppp1r12b Stx6 Atf6 ENSMUSG00000053925 Wdr26 Rab3gap2
Tube1 Fam229b Vps26a Ube2g2 Fam174c Dot1l Sppl2b Lsm7 Zfr2 Atp2b1 Nap1l1 Zfc3h1 Rap1b Mon2 Ptges3 Rbms2 Dbnl Rab1a Psme4 Tbc1d9b Hnrnph1 Cnot8 Cops3 Ulk2 ENSMUSG00000087120
Ubb Elac2 Adprm Sco1 Cyb5d1 Naa38 Eif5a Prpf8 Timm22 Spag5 Ift20 Tnfaip1 ENSMUSG00000084969 Zfp207 Ints2 Mycbpap Lrrc59 Pnpo Arhgap23 Gm12359 Casc3 Rara Plekhh3 Dusp3 Cfap97d1
Lsm12 Prkar1a Fbf1 Alyref Anapc11 Foxk2 Fntb Churc1 Vti1b Rad51b Zfyve26 Snw1 Ubr7 Gon7 Gm28051 Zfyve21 Xrcc3 ENSMUSG00000103898 Btbd6 Larp4b AW209491 ENSMUSG00000113440 H3c7 H2bc9 H4c3
Gmds ENSMUSG00000113965 Zfp169 ENSMUSG00000053181 Ptpdc1 Higd2a Nop16 Cltb Gm28557 Ice1 Cast Ppwd1 Cenpk Dimt1 Cep15 Gm49355 Psmd6 Nr1d2 Rtraf Txndc16 Gpr137c Cgrrf1 ENSMUSG00000061510 Zfp219 Gm49086
Psmb5 Mphosph8 Btf3-ps18 Pspc1 Eef1akmt1 1700039M10Rik Cdca2 Chmp7 Polr3d Mir320 Kbtbd7 Rimoc1 Gm2093 Brix1 Rad1 Tars1 Phf20l1 Chrac1 Mief1 Tnrc6b Zbed4 Racgap1 Atf1 Calcoco1 Crebbp
Abcf3 Gm15760 Cldnd1 Arl13b Cryzl1 Itsn1 Rcan1 Tulp4 Dynlt1f Ift140 Cramp1 Rab40c Tbc1d22b Tmem217 Tmem217b Gm28052 Brd4 Rps18 Vps52 H2-D1 H2-T22 Gm6034 H2-M3 Enpp5 Lrrc73
Srf Tnfaip8l1 Clpp Vapa Calm2 ENSMUSG00000117414 Zfp438 Snrpd1 Trappc8 Rnf138 Mapre2 Sap130 Fam53c Ube2d2a Ndfip1 Srfbp1 Csnk1a1 Hdhd2 Adnp2 Slc66a2 Timm21 Fbxo15 Sf3b2 Gm50203 Fosl1
Rela Malat1 Sac3d1 Rtn3 Gm25855 ENSMUSG00000108414 Nxf1 Zfp91 Lpxn Gm44505 Cpeb3 Rrp12 Hps1 Gm16244 Cutc Cox15 Shoc2 Bbip1 Ccdc186 Fhip2a B230217O12Rik Eif3a Arhgap21 Gm13375 Enkur
Thnsl1 Ubac1 Surf2 Surf1 Slc25a25 Bbs5 Dgkz Hsd17b12 Bmf Mapda Lcmt2 Gzf1 Trpc4ap Zswim1 Pcif1 Arfgap1 Rbis Pde7a Fndc3b Bltp1 Cog6 Rnf13 Slc33a1 Mir8120 Plrg1
Iqgap3 Pmf1 Gm43714 Prune1 Mcl1 Rprd2 Pde4dip Slc72a1 Ccn1 ENSMUSG00000097183 Bcl10 Ctbs Prkacb Plag1 Chchd7 Dnaja1 Mir207 Ccdc107 Rmrp Trmo Tle1 Focad Btf3l4 Txndc12 Ccdc17
C530005A16Rik Rragc Gm12905 Ago3 Zscan20 Epb41 ENSMUSG00000070717 Rpa2 Gpatch3 Kif17 Epha2 Vps13d Park7 Kcnab2 Nphp4 Rer1 Morn1 Pex1 Rbm48 Selenoi Grpel1 2210406O10Rik Smim14 Gm43552 ENSMUSG00000107195
Rchy1 Thap6 Cops4 ENSMUSG00000087786 Nudt9 Gm43545 Zfp644 Gm28039 Ccdc18 Tmed5 Golga3 ENSMUSG00000086247 Prkab1 Drc10 Tpcn1 Erp29 Rnf34 Kdm2b A930024E05Rik Vps33a ENSMUSG00000090873 Ppp1r35 Lmtk2 Cdk8 Uspl1
Mm2pr Ssbp1 Zyx Osbpl3 Exoc6b Dusp11 4930553P18Rik Hmces Gm26636 Mbd4 Ift122 Etv6 Amn1 Tsen34 Mboat7 Zfp524 Fiz1 Gm44973 Zfp61 Xrcc1 Erf Itpkc Psmc4 Nfkbid Cebpg
ENSMUSG00000108333 Pold1 Vrk3 Zfp473 Snrnp70 Zfand6 2610206C17Rik Crebzf Pak1 Lamtor1 Tomt Nrip3 Wee1 Vps35l Rbbp6 ENSMUSG00000108452 Arhgap17 Stx4a Sec23ip Gm44672 Rnh1 Stxbp2 Ccl25 Elavl1 Zfp958
Golga7 Gm45412 Gtf2e2 ENSMUSG00000049476 Dusp4 Ndufa13 Tssk6 Yjefn3 Rab3a Unc13a Tmem38a Smim7 Tecr Dnajb1 Asf1b Gm10644 Rfx1 C330011M18Rik Gm26887 N4bp1 Irx3 ENSMUSG00000046413 ENSMUSG00000084808 Cmip Mphosph6
ENSMUSG00000074065 Zcchc14 Aprt Afg3l1 Fbxl12 Ubl5 Prdm10 4930517E14Rik Sc5d H2ax ENSMUSG00000105072 Gm48853 Cenatac Peak1 Trip4 Csnk1g1 Irak1bp1 Copb2 ENSMUSG00000051074 Srprb Nphp3 Gm33054 Pik3r4 Rbm15b Cmtm6
Snrk Ddx3x Kdm6a Vma21 Hcfc1 Ikbkg Dkc1 Las1l Igbp1 Atrx Gla Hnrnph2 Tspyl2 Pdha1 Rrs1 Vcpip1 Gm39590 Cnnm3 Mrpl30 Mitd1 Wdr75 Tmem237 ENSMUSG00000097573 Fam117b Ccnyl1
2810408I11Rik Cnppd1 Retreg2 Ankzf1 Atg9a Armc9 Eif4e2 Gigyf2 Elk4 Ppp1r15b Gm26616 Kdm5b Ipo9 Csrp1 Rgs2 Zbtb37 Gas5 Gm26224 Gm22357 Gm22489 Klhl20 Suco Pogk Dusp12 Gm26620
Ndufs2 Dusp10 1700056E22Rik Bpnt1 Hhat Cnksr3 Lats1 Snx3 Man1a Gm16998 Egr2 Rhobtb1 A930033H14Rik Abca7 Stk11 Cradd ENSMUSG00000040195 ENSMUSG00000087163 Naca Esyt1 Gm29585 Tbc1d10a Ppp3r1 Slc1a4 Eml6
Sptbn1 Cnot6 Sec24a Usp22 B9d1 ENSMUSG00000060808 2810408A11Rik Neurl4 Psmb6 Spag7 Dhx33 Pafah1b1 Inpp5k Traf4 Msi2 C030037D09Rik Nme1 Nme1-nme2 Phospho1 Atp5mc1 Epop Pgap3 Dhx8 Eftud2 Dnaaf19
Hexim1 Ftsj3 Psmc5 Tcam1 Psmd12 Cog1 Cant1 Hgs Arl16 Egln3 Mettl28 Srp54a Pnn 9330151L19Rik Gm49383 Ylpm1 Eif2b2 Nek9 Cipc Sel1l Gm10433 Gm48296 Rps6ka5 Gm20604 Cdc42bpb
Klf6 Tbce Ggps1 Arid4b Stard3nl Gm42683 Prpf4b ENSMUSG00000113170 Ssr1 Fam8a1 Card19 Ippk Cdk20 ENSMUSG00000113696 Smn1 Gm15287 Zbtb35 Atxn7 Vcl Gm32307 Chd8 Gm43766 Mettl3 Rnf31 Psme2
Lats2 Gm49361 Sorbs3 Gm49417 Lpar6 Tsc22d1 Akap11 Tgds Ipo5 Lmbrd2 Skp2 1810049J17Rik Otulin Laptm4b Oxr1 Rnf139 Tigd5 Ccdc166 Scrib Gpaa1 Dnal4 Rrp7a Pnpla3 Mir6392 Siral2
Plxnb2 Alg10 Mir7648 Scaf11 Csrnp2 Eif4b Pfdn5 Pcbp2 Copz1 Naa60 Gm20695 Rmi2 Yars2 Top3b Hic2 Gm49573 Cdc45 Ufd1 Fam131a Vps8 Lsg1 Pak2 Pigx Cep19 Rnf168
Lmln Eaf2 Trmt10c Pigp Ttc3 Dyrk1a Hmgn1 Get1 Prkn Pacrg Zfp760 Pgp Mapk8ip3 Ergic1 Atp6v0e ENSMUSG00000066170 ENSMUSG00000097714 Ccdc167 ENSMUSG00000117434 Pdxk-ps Wiz ENSMUSG00000084600 Ndufa7 Rps28 Kifc1
Nelfe Skic2 Lsm2 ENSMUSG00000073415 Atp6v1g2 Nfkbil1 H2-Q7 Atat1 Ccnd3 Dpp9 Fbxl17 Rmp24 Rprd1a Pik3c3 Etf1 ENSMUSG00000065145 Ptpn2 Gm45871 Rbm4b Rbm4 Snx15 Atg2a Wdr74 Polr2g Ints5
Fth1 Ric1 A930007I19Rik Ch25h Gm26902 Slf2 Mrpl43 Twnk Zfp950 Cdnf Msantd7 Hspa14 Optn Pfkfb3 Mllt10 Mir7655 Gpr107 D330023K18Rik Uck1 Pdcl Nr4a2 Cry2 Fam98b Bub1b Ino80
Ubr1 Polr1b Slc20a1 Gm56350 Vps16 Pced1a Prnp Prn Dtd1 Srxn1 Csnk2a1 Sox12 Ttll9 Phf20 Dlgap4 Srsf6 E2f5 Siah2 4930593A02Rik Gmps Glt28d2 Gm37240 ENSMUSG00000106508 Ssr2 Khdc4
Ltap1 Ubap2l Gm53012 Psmb4 Sec24d Papss1 Stpg2 Pdlim5 Odf2l Adgrl2 Gm43573 Gem Rmdn1 Pnrc1 Dcaf12 Atosb Dcaf10 Nipsnap3b Rad23b Rps6 Cyb5rl Mrpl37 Eya3 Tmem222 Slc9a1
Mir5122 Aunip Rsrp1 Fbxo42 Zfp933 Klhl21 Gm9768 Nol9 Tas1r1 Atad3a Atad3aos Cyp51 5031425E22Rik ENSMUSG00000086769 Actr3b Nom1 Cad Fosl2 Rab28 Lcorl ENSMUSG00000105459 Pi4k2b Atp10d Cxcl1 Areg
Nup54 Mrpl1 Mtf2 Pitpnb ENSMUSG00000099219 Gm27680 Fam222a Rpl6 Gm26205 Tmem120b Gm15747 Mphosph9 Mtrfr Ddx55 Ran Kctd7 Tmem248 Gm6598 Zscan21 Sun1 Cox19 Brat1 Ap5z1 Tecpr1 Gm43267
Gm42791 5930430L01Rik Sdhaf3 Gm26774 Rpa3 Umad1 Gm45062 Smim30 1110019D14Rik St7 ENSMUSG00000098567 ENSMUSG00000098874 Atp6v1f Agbl3 Zfp212 Lrrc61 Ggct Nt5c3 Mad2l1 Krcc1 Mir8112 Rnf103 Loxl3 Dok1 Mogs
1600020E01Rik Ruvbl1 Brpf1 Gm43935 Creld1 Tatdn2 Erc1 Nop2 ENSMUSG00000030337 Ferry3 Tigar ENSMUSG00000056771 Zfp772 Zfp446 Prkd2 Calm3 Ccdc61 Zfp235 Ccdc97 Psmd8 Zfp568 Plekhf1 Zfp619 Rps11 Bax
Tmem86a Gm45474 Klhl25 Isg20 Ticrr Unc45a Blm 2900076A07Rik Rab30 ENSMUSG00000074024 Ddias Prcp Sbf2 Copb1 ENSMUSG00000108979 Sephs2 Gm44729 Zfp696 Bag3 Oat Dhx32 Fank1 Mob2 Ctsd Ppfia1
Sugp1 Mau2 Mrpl34 Dda1 Cherp Sin3b ENSMUSG00000098434 Gm6658 Bbs2 Mt1 Katnb1 Zdhhc1 Pdpr Gm27030 Def8 Itgb1 Cwc15 Kdm4d Slc36a4 Zfp317 Fdx2 Gm49373 Ecsit Zfp810 Dlat
Acat1 Isl2 Gm17226 Neil1 Myo1e Gnb5 ENSMUSG00000111348 Mto1 Gm17324 Myo6 Cyb5r4 Syncrip Aste1 Nek11 Parp3 Rrp9 Lrrfip2 Pdcd6ip Abhd5 Ccdc22 Gm36995 Slc35a2 Cask Fundc1 Syn1
Upf3b Htatsf1 Eola1 G6pdx Gk Fam90a1b Apoo Ogt Cstf2 Atp6v1h Eloc D030040B21Rik Actr1b Tpp2 Inpp1 Mob4 Klf7 Xrcc5 Farsb Cops7b Rab3gap1 Zranb3 R3hdm1 Adipor1 Ddx59
9230116N13Rik Rgl1 Cep350 ENSMUSG00000102833 Prdx6 Gm37982 Pbx1 Ncstn Copa Pigm Desi2 B430219N15Rik Ahi1 Traf3ip2 Gm16364 Cdk19 Afg1l Pdss2 Psap Adarb1 Gatd3a Trappc10 Midn Pcsk4 Reep6
Uqcr11 Zbtb7a Apba3 Mrpl54 Mterf2 1810014B01Rik Dctn2 Rps26 Cdk2 Ewsr1 Rhbdd3 Pold2 Etaa1 ENSMUSG00000086468 Sertad2 Zrsr1 ENSMUSG00000085665 Fancl Rtn4 Snrnp25 Rars1 Ublcp1 Med7 Nhp2 Vdac1
Map2k4 Gps2 Camta2 Dbil5 Gemin4 Gosr1 Eral1 Pigs Ccnq Srsf1 Gm11508 Scpep1 Trim25 Rsad1 Pdk2 Nkiras2 Dcaf7 Cdc42ep4 Slc25a19 Mcrip1 Qtgal Asxl2 1110002L01Rik Ttc32 Sypl1
4933406C10Rik Snx13 G2e3 Trappc6b Mia2 Mgat2 Rpl36al Arg2 Med6 Acot2 Foxn3 Dync1h1 Gm35558 Zfp386 Sp4 Wdr37 Gm48374 Inhba Zfp322a Btn2a2 H3c6 H2bc8 H2ac8 ENSMUSG00000104771 Psmg4
Nhlrc1 Iars1 Lman2 B230219D22Rik Krabd5 4930525G20Rik Ndufs6 Cep72 Pdcd6 Lysmd3 Atg10 Tnpo1 Mrps30 ENSMUSG00000097411 Tmem267 3110070M22Rik Oxsm Saysd1 Samd8 Comtd1 A430057M04Rik Appl1 Ncoa4 Mapk8 Glud1
Gm49342 Pnp Gm49256 Zdhhc20 Sucla2 Wbp4 Elf1 Zfp706 Gm26766 Slc25a32 Dcaf13 Gm49356 Ndufb9 Tatdn1 Trib1 Peg13 Top1mt Naprt Eef1d Eif3d Micall1 Arfgap3 Samm50 Hdac10 Espl1
Gm49479 Prr13 Mpv17l Tmem191 Lztr1 Dgcr6 Polr2h Lpp Fam43a Wdr53 Fbxo45 Golgb1 Gm49599 Cox17 ENSMUSG00000095464 Sod1 Son Gart Hlcs Qki Fam120b Amdhd2 Traf7 Snord60 Rab26os
Hagh Fahd1 Clcn7 Ube2i Snrpc Kctd20 ENSMUSG00000117080 Gm26549 Daxx BC051226 H2-K1 H2-Aa Tsbp1 ENSMUSG00000082103 Rnf5 Bag6 ENSMUSG00000092368 H2-T23 Aars2 Polh Xpo5 Zfp119b Sh3gl1 Ndufa11 Vmac
Lbh Prkce Gm6225 Slc25a46 ENSMUSG00000092124 Fam13b Pura Ankhd1 Tmed7 Eif1a Dtwd2 Gm16283 Adrb2 Gm9949 Gm37376 ENSMUSG00000043488 Neat1 ENSMUSG00000098986 Spindoc ENSMUSG00000099923 Ubxn1 Patl1 Tm9sf3 Avpi1 Got1
Dnmbp Ldb1 Arl3 Sfxn2 Dclre1a Nhlrc2 Ablim1 Otud1 Surf4 Stkld1 Gm25541 Gm13421 Fnbp1 Golga2 Swi5 Ptges2 Fpgs Ttll11 Morn5 Ndufa8 Rc3h2 Mmadhc Gm13483 ENSMUSG00000086603 Tank
Slc39a13 Cstpp1 Harbi1 Atg13 Alkbh3 ENSMUSG00000075020 Trim44 Arhgap11a Ptpra Smim26 Kif3b Ergic3 6430550D23Rik Rbm39 Dsn1 Adnp Vapb Zbtb10 Skil Dcun1d1 Bbs12 Pgrmc2 Pcdh10 2610316D01Rik Rab33b
Gm38160 Syt11 ENSMUSG00000078684 Gba1 Slc39a1 Cdc42se1 Mllt11 Arnt H2ac19 ENSMUSG00000106587 Slc16a1 Sars1 Egf Cyp2u1 ENSMUSG00000097761 Eif4e Mir1956 Spata1 Gng5 Usp33 Rabggtb ENSMUSG00000065463 Gm43400 Tmem64 Pnisr
Ufl1 Akirin2 Ccl27a Exosc3 Shb Megf9 Rraga Haus6 Jun Sgip1 Kti12 Mknk1 Hectd3 Eif2b3 Plk3 Foxj3 Frg2f1 Inpp5b Snip1 Zc3h12a 5730409E04Rik Yars1 S100pbp Tmem234 Eif3i
Gpn2 Hmgcl Zbtb40 Rcc2 Zbtb17 Rere Dnajc11 Phf13 AW011738 Prkag2 Rnf32 Tmem214 Zfp512 ENSMUSG00000106950 Mrfap1 Fam114a1 Mir574 Wdr19 Ppat Paics Srp72 Mob1b ENSMUSG00000088949 Scarb2 Cnot6l
Bmp2k Gm9484 Sec31a Lin54 Fbrsl1 Cox6a1 ENSMUSG00000107288 Sirt4 Mcm7 Fscn1 Pdap1 Bud31 Atp5mf Vps50 Asns ENSMUSG00000098525 Rbm28 Hilpda Cnot4 Zc3hav1 Kbtbd2 ENSMUSG00000108080 Herc6 Vamp8 Mcm2
Hdac11 Pparg Washc2 9530062K07Rik Wnk1 Phc1 Chd4 Mir7045 Fkbp4 Gm10069 ENSMUSG00000107946 Wbp11 Sinhcaf Zfp628 Zfp865 Sae1 Arhgap35 Nectin2 Megf8 Actn4 1700020L13Rik Wdr62 Gm33989 Fcgrt Nomo1
Klf13 Snrpa1 Arrdc4 Polg ENSMUSG00000108599 Pde8a Stard5 Gm16638 Tlnrd1 Picalm 2310010J17Rik Tmem126b Acer3 Xrra1 Spcs2 Fhip1b Gm45885 Spns1 Ypel3 ENSMUSG00000055323 Cdipt Cdiptos Maz Zfp747 Pgghg
Cd151 Gm10575 Dhcr7 Irs2 Ankrd10 Mir7238 Tcim Plpp5 Plpbp ENSMUSG00000091154 ENSMUSG00000054247 Eri1 Frg1 Rwdd4a Trappc11 Tmem192 Gm45242 Tma16 Ap1m1 Mmaa ENSMUSG00000097174 Mir8111 Dhps Dnaja2 ENSMUSG00000055968
Got2 Atp6v0d1 ENSMUSG00000104168 Glg1 Spata2l ENSMUSG00000110498 Cep295 Cdc37 Tbcel Oaf Rps25 Trappc4 Arcn1 Pcsk7 Rnf214 Sik3 Zw10 ENSMUSG00000105991 Alg9 Sik2 Ppcdc Myo9a Senp8 Lrrc49 Glce
Mir5133 Ccpg1 Pierce2 ENSMUSG00000065037 C920006O11Rik Amotl2 Mapkapk3 Cish Gm17040 Rassf1 Rbm6 Ip6k1 4930535L15Rik Ndufaf3 ENSMUSG00000103103 Slc26a6 Ccdc51 Tma7 Ptpn23 Ccrl2 Xylb Ano10 Tcaim Lztfl1 Gripap1
